histone H4K20me2 reader activity
Rattus norvegicus, Gene Ontology annotations

A histone reader that recognizes a histone H4 dimethylated at lysine 20.

Identifier: GO:0140005
Parent terms: is a histone H4 reader activity
Aspect: molecular function
Evidence codes: IEA electronic annotation; ISO sequence orthology; ISS sequence or structural similarity

Genes annotated directly (6):
- Kdm4a (lysine demethylase 4A): enables, ISO
- L3mbtl1 (L3MBTL histone methyl-lysine binding protein 1): enables, ISS; ISO
- L3mbtl2 (L3MBTL histone methyl-lysine binding protein 2): enables, ISS; ISO
- Ttll12 (tubulin tyrosine ligase like 12): enables, IEA; ISO
- Tp53bp1 (tumor protein p53 binding protein 1): enables, IEA; ISO
- Mbtd1 (mbt domain containing 1): enables, IEA; ISO
